Transcription factor: GATA4 (GATA binding protein 4) (part 1 of 6)
Species: Homo sapiens
Database: UniBind robust binding sites
Method: ChIP-seq peaks with a well-placed motif match, within 1000 bases of a transcription start site; from most of the collection's experiments

Genes with a site, most supported first (13193):
RNU6-279P, ETFA, ZNF566, ZNF566-AS1, SEPTIN7P8, AGBL5, RASGRP3, LOC100506235, CTDSP1, CPOX, LINC02026, PABIR3, DDOST, PITHD1, ELOA-AS1, ARID1A, AL512408.1, ENSG00000290006, ATP1A1, FDPS, ENSG00000232212, PPP1R12B, PPA1, ANKRD1, TRIM5,
TIGAR, MAPKAPK5, MAPKAPK5-AS1, ENSG00000292259, ENSG00000289401, ING1, ENSG00000274666, RPS6KA5, AC020978.4, SNORD118, SRSF1, ENSG00000266086, ENSG00000279069, MIR4729, DCAF7, ENSG00000288894, ENSG00000262001, ZNF91, EID2, SPHK2, RPL18, PPP1R15A, AGBL5-AS1, CALM2, ENSG00000273269,
FBXO11, AURKA, CSTF1, ATP5PF, AL008636.1, MITF, RAP2B, AC117394.2, ENSG00000289885, PIK3CA, PIK3CA-DT, PARM1-AS1, AC112253.1, NUDT9, RAI14, PDE4D, COX7C, CCNG1, ENSG00000254186, NUP153, ENSG00000272269, ZSCAN31, CYB5R4, MTRF1L, ENSG00000235945,
RNY1, GHET1, SLEAR, SPINK4, ERRFI1, GRHL3, LINC02800, NR0B2, YBX1, ENSG00000285728, ATP1B1, SMG7-AS1, SMG7, DDX59-AS1, SDE2, ENSG00000289341, CACNB2, NEBL, BMPR1A, AC067750.1, TUT1, ENSG00000255508, STARD10, CREBL2, FAR2-AS1,
ALG10, LOC124902923, GIHCG, C12orf43, MPHOSPH9, MTRFR, OSGEP, APEX1, AL355075.3, NRL, DCAF11, CRIP1, INO80, RPAP1, CD2BP2, ENSG00000260219, CHD9, CTCF, FAM117A, MARCHF10-AS1, GATA6-AS1, GATA6, MAPRE2, SLC14A1, SIGLEC15,
SMAD7, ALPK2-AS1, PNPLA6, EVI5L, RAD23A, RNA5SP89, SLC30A6, SLC30A6-DT, SMANTIS, RAPGEF4, CCDC141, OSGEPL1, OSGEPL1-AS1, CFLAR-AS1, INHA, RRBP1, ENSG00000289895, TXNRD2, EFCAB6, EFCAB6-DT, CCDC174, PROS1, ARL13B, ENSG00000184220, MECOM,
ABCC5, STIM2, STIM2-AS1, ENSG00000280711, SMARCA5, C4orf46, ENSG00000251504, ARSK, SMAD5, ENSG00000274934, ENSG00000275646, ENSG00000277524, ZBED8, ENSG00000289467, ENSG00000290051, CBLL1, CBLL1-AS1, ENSG00000288985, FDFT1, AC069185.1, RUNX1T1, MYC, FRMD3, ACOT7, SZRD1,
ALDH4A1, GPN2, AC119677.1, EFCAB14, JUN, ENSG00000290013, ARNT, ENSG00000203761, RGS5, NTMT2, RHEX, MINDY3, NSUN6, RASSF4, TMEM72-AS1, AL353801.3, SYNPO2L, LOC112268065, SFRP5, GSTO1, IPO7, FTH1, ENSG00000279491, ENSG00000289259, C2CD5,
ENSG00000250166, RESF1, ENSG00000255760, CDK4, LINC02823, POLR3B, PCDH9, ZNF219, PSMC6, ACTN1, PCNX1, TJP1, DENND4A, AAGAB, IQCH, MAP2K5, LOC100505942, GSE1, LINC01082, TIMM22, UBB, HEXIM1, AC142472.1, ENSG00000265262, LOC124904242,
TRIP10, TNPO2, FAM32A, COPE, DDX49, ZNF850, PIH1D1, SOS1, Y_RNA, CD8A, FHL2, SP5, LINC01124, GULP1, ASNSD1, ASDURF, ENSG00000286165, OBSL1, TSPEAR, BCL2L13, CRIPTO, FOXP1, GBE1, ALCAM, TPRA1,
CPNE4, MBNL1, MBNL1-AS1, ABCF3, HES1, PIGG, ZNF721, ANKRD17, G3BP2, METAP1, ETFDH, HMGB2, ENSG00000288728, LOC105377543, SORBS2, AC008957.2, DAB2, ENSG00000289699, MAST4, ENSG00000229666, PIK3R1, AC123595.2, SKIC3, LIX1, EPB41L4A-AS3,
ENSG00000280047, SH3TC2, MIR584, SH3TC2-DT, ANXA6, AC008641.1, ENSG00000289493, H4C8, ENSG00000289447, UBR2, DST, ZNF292, LOC124901355, DSE, TSPYL4, SGK1, HBS1L, LOC124901405, AL355297.2, MIR4466, SRPK2, PNPLA8, SMARCD3, AC005486.1, HTR5A,
PPP1R3B, ENSG00000233367, C9orf72, NOL6, CLTA, LINC00339, LINC01635, ENSG00000289694, TRIM63, ENSG00000226133, TTC39A, SYDE2, HJV, AQP10, RASAL2, GS1-204I12.4, TPR, ODR4, RNPEP, FLVCR1, FLVCR1-DT, ZMYND11, CTNNA3, DDX50, SMNDC1,
ABLIM1, TSPAN32, CSRP3, WDR74, RNU2-2, POLA2, ENSG00000285816, AP000944.6, MALAT1, KLC2, LOC124902694, LOC105369376, DCUN1D5, BCO2, VWA5A, SCNN1A, ERGIC2, ALG10B, LARP4, SCAT2, NFE2, ENSG00000289854, RASSF3, RASSF3-AS1, RNA5SP373,
SH2B3, TNFRSF19, SCFD1, NEMF, RN7SL3, CDKL1, AL359397.1, AL136501.1, ENSG00000259720, AFG2B, ENSG00000259347, ALPK3, ARRDC4, ENSG00000261047, CNOT1, WRAP53, ELAC2, SYNRG, AC243585.2, PLXDC1, CDK12, RND2, ENSG00000227036, UBALD2, TNRC6C,
CYTH1, AC011731.1, ALPK2, DPP9, ENSG00000289543, GPR108, ISYNA1, ZNF146, ZNF565, COQ8B, QPCTL, NCOA1, ENSG00000235937, MEIS1-AS2, RNU2-63P, LOC105374852, ACTR1B, HNMT, CDCA7, HECW2-AS1, NIF3L1, PPIL3, ENSG00000236352, ITSN1, ENSG00000237609,
ATP6V1E1, IFT27, RARB, CISH, MAPKAPK3, EPHA3, CLDND1, CLDND1-AS1, ENSG00000241754, ARL14, ENSG00000289385, GNPDA2, RPS23P3, MIR302C, MIR302A, MIR302CHG, MIR302B, ENSG00000290017, AC104119.1, ISL1, ISL1-DT, MEF2C, CHD1, LOC100289230, ENSG00000249494,
DMXL1, HSD17B4, HNRNPH1, AL033381.1, SERPINB1, ABT1, H2AC15, NUDT3, SAYSD1, CEP85L, ENSG00000218499, REPS1, ENSG00000232618, PLAGL1, HDAC9, LINC03013, AC006043.1, SEMA3A, ENSG00000004866, RPS2P31, GATA4, EBF2, AC124067.1, AP006545.3, ENSG00000286837,
EYA1, STAU2-AS1, PEX2, WWP1-AS1, LY6S-AS1, ENSG00000289123, SPTLC1, AL590705.1, ENSG00000254483, SUGT1P4-STRA6LP, TNC, ENSG00000270446, NPPB, TESK2, TM2D1, NEXN, ADGRL2, CYMP, TRIM33, ADAR, MGST3, POGK, LINC00970, VAMP4, FAM20B,
NR5A2, ELF3, RNU5A-8P, LINC02817, RNA5SP18, COA6, COA6-AS1, HK1, P4HA1, Metazoa_SRP, BTRC, PPFIBP2, WEE1, LINC02709, SBF2-AS1, PIK3C2A, BBOX1, ENSG00000255139, OSBP, TMEM109, TMEM109-DT, AP000769.2, RNF121, XNDC1N, XNDC1N-ZNF705EP-ALG1L9P,
ARAP1, ARRB1, PRCP, DLG2, SESN3, ATM, CEP164, AP000892.1, HSPA8, AP000926.2, CDCA3, USP5, SLC2A3, PPFIBP1, ENSG00000276058, LMBR1L, ENSG00000241146, STAT6, NAP1L1, LINC01619, LOC100287148, APPL2, AC125603.3, HSPB8, GTF2H3,
EIF2B1, MIR759, DNAJC3, DNAJC3-DT, MRPL52, AJUBA, PPP2R3C, PRORP, ENSG00000258790, AL121790.2, RPL36AL, MGAT2, RN7SL2, AL627171.1, ENSG00000282885, ENSG00000258740, LINC01852, ENSG00000175779, TP53BP1, FRMD5, TRIM69, FGF7, ZNF609, SCAPER, CTSH,
ISG20, TTC23, SEC14L5, RBBP6, ZNF48, ENSG00000246898, ENSG00000291265, LINC00670, USP22, DHRS7B, LINC01028, SEC14L1, AP005432.1, ZSCAN30, NEDD4L, ENSG00000264340, REEP6, PCSK4, ADAMTS10, ICAM4, ILF3, EPOR, LYL1, CRTC1, ZNF254,
PDCD2L, LSR, SNRPD2, GRWD1, SNRNP70, ZNF613, KMT5C, AC020922.4, ZNF587B, ENSG00000236790, TTC32, ENSG00000271991, CENPA, ENSG00000213594, ATL2, PAIP2B, RNU4ATAC, ENSG00000265451, METTL5, RNU6-169P, CCDC150, NOP58, AC009410.1, CAB39, ZNF343,
ENSG00000229766, TOMM34, CRYZL1, TBC1D22A, DHX30, FBXW12, RBM5-AS1, CACNA1D, IL17RD, PTPRG, B4GALT4, PLS1, HLTF, HLTF-AS1, MASP1, LOC101929130, KCNIP4, COX18, HSD17B11, ENSG00000249262, SLC39A8, MIR302D, AC053545.1, ENSG00000201533, MED10,
ENSG00000287031, ENSG00000250106, ENSG00000188850, NDUFB4P2, PAM, FER, PFDN1, ENSG00000283155, FABP6, LOC102546299, LOC105377727, LINC01411, KIAA1191, ENSG00000285216, ENSG00000285219, EDN1, H4C5, PFDN6, WDR46, MIR6834, CMTR1, FILIP1, TUBE1, FAM229B, EZR,
EZR-AS1, RPS6KA2, AC006042.4, ETV1, TRPC6P10, ENSG00000196295, GARS1, CYP51A1, SRRT, ENSG00000280347, RNU1-58P, ENSG00000248538, VPS37A, CNOT7, ENSG00000288735, ASH2L, THAP1, SPIDR, PKIA, NBN, TMEM64, TRIQK, SDC2, AP003472.2, MIR1205,
RPL8, MIR6850, CCDC171, ADAMTSL1, DELEC1, TBL1X, MORC4, SERTM2, TPRG1L, AL513320.1, UTS2, MIR1290, GMEB1, NFYC, CDC20, CDC20-DT, RNU5E-6P, ENSG00000288208, RPL21P25, SSBP3, FAM151A, ENSG00000228056, LEPR, RNU6-1031P, SH3GLB1,
CLCA4-AS1, RNU4-59P, ABCD3, AC118469.2, CNN3, ENSG00000230427, TRMT13, SASS6, NHLH2, IGSF3, LOC124904613, RPRD2, FCRL3-AS1, ENSG00000279430, PBX1, PBX1-AS1, DARS2, CENPL, RABGAP1L, LINC02803, SOAT1, AL078645.1, IVNS1ABP, ENSG00000273004, RGS2-AS1,
GLRX2, TNNT2, ADIPOR1, RNU2-19P, AC244035.2, C4BPB, MIR205HG, DTL, INTS7, AL606537.1, ENSG00000223375, LOC101927401, LOC105373170, ZBTB18, ENSG00000272195, ENSG00000226005, C10orf67, ENSG00000285737, HMGB1P7, ITGB1-DT, ENSG00000237590, ANK3, RHOBTB1, LINC00845, ENSG00000213025,
ENSG00000237139, PPP1R3C, ZDHHC6, VTI1A, BTBD10, AC021269.3, OR10V1, CAPN1, CAPN1-AS1, ENSG00000278217, CLPB, PICALM, MTMR2, ZC3H12C, NXPE1, AP003174.2, PRDM10, PRDM10-DT, SNX19, WNT5B, PTMS, GPRC5D-AS1, PIK3C2G, ST8SIA1, LINC02955,
SOX5, RPLP2P4, SCAF11, ENSG00000289046, CS, ENSG00000257303, ATP5F1B, AC078777.1, LGR5, GLIPR1L1, AC121761.2, AC010201.1, ENSG00000257512, ENSG00000257847, TMCC3, PGAM1P5, ENSG00000257359, AC078880.1, KDM2B, NUP58, AL590787.1, LOC105370122, SMIM2-AS1, LINC01198, ENSG00000205105,
LINC00348, RAP2A, AL442067.3, GPR183, ENSG00000229792, RPL27P1, AL121852.1, SFTA3, KLHL28, TOGARAM1, FKBP3, DAAM1, HIF1A, PTGR2, BATF, AC007686.2, SNW1, SLIRP-OT1, ADCK1, RNU6-835P, HISLA, PPP2R5C, ASPG, LINC02248, RPUSD2,
ENSG00000259838, ZNF106, SHF, AC051619.8, TRPM7, LOC128092252, AC007950.2, USP3, SMAD3, STRA6, ARID3B, ENSG00000291159, AC012409.1, NR2F2, TNFRSF12A, CLDN6, UBFD1, EARS2, ORAI3, MYLK3, NCOA5LP, BRD7, AC007347.1, RNU4-30P, AC009139.1,
SLC38A8, INPP5K, PITPNA-AS1, MIR22HG, HIC1, ZZEF1, CYB5D2, ENSG00000261863, AC118755.1, RPS2P57, PRPSAP2, ENSG00000289213, ALDH3A2, VTN, PIGS, ENSG00000178082, LOC105371773, KRT10-AS1, DBF4B, ENSG00000249406, ENSG00000278963, WIPI1, MAP2K6, LOC105274304, RPTOR,
ENSG00000289764, MYOM1, TGIF1, ENSG00000177337, AP005202.1, ENSG00000264289, ZNF271P, AC011815.1, AC091151.5, ENSG00000239659, PLEKHJ1, SF3A2, MIR6789, ENSG00000288906, AC022146.2, MIR4322, ILF3-DT, HNRNPL, B3GNT8, RPS19, ARHGEF1, DEDD2, ZNF526, SLC1A5, AC008622.2,
NUCB1, TBC1D17, AKT1S1, PPP2R1A, HMGN1P32, TMEM86B, ZNF446, AC012313.7, WDCP, TP53I3, VIT, SLC8A1, LOC101929667, ENSG00000239995, SPTBN1, ENSG00000288932, DCTN1, ENSG00000231747, IWS1, ACVR2A, ENSG00000289474, LRP2, SLC25A12, LOC105373742, SP3,
ENSG00000234663, NEMP2, NEMP2-DT, ENSG00000280083, ENSG00000282836, CASP10, AC079354.3, KANSL1L, ARPC2, AC009955.2, ENSG00000233751, RNU6-107P, DGKD, AC013726.1, AC112721.1, CRLS1, TMX4, MKKS, SLX4IP, NANP, ZNF337-AS1, AL078587.1, AL078587.2, HNF4A, LOC105372710,
ENSG00000286155, ENSG00000233236, ENSG00000205622, ADA2, CECR2, LHFPL7, CCDC117, ENSG00000278292, PISD, RPL3, IL5RA, KLHL25P1, VILL, ABHD5, C3orf86P, RFT1, MAGI1, ST3GAL6, ENSG00000239445, RDUR, POPDC2, ENSG00000251614, ENSG00000214283, ENSG00000279320, P2RY14,
GMPS, LINC00881, RNU2-20P, ECT2, ENSG00000278026, ST6GAL1, MIR573, TXK, LINC02380, LOC101927145, MOB1B, MOB1B-AS1, ANKRD17-DT, SOWAHB, LOC105377329, UBE2D3, CISD2, LOC105377378, ENSG00000287226, TENM3, WWC2-AS1, CDKN2AIP, ACSL1, TRIML2, AC116351.2,
AC092336.1, CDK7, S100Z, MIR3660, ERAP2, RGMB, AC008871.1, STARD4-AS1, KCNN2, MIR3936, HNRNPA0, HARS2, HARS1, RNU7-156P, ENSG00000253617, LINC01962, ENSG00000250222, AC008443.9, SERPINB6, ADTRP, ENSG00000285639, ENSG00000287626, H4C3, AGPAT1, ENSG00000124593,
PRICKLE4, KLHDC3, MEA1, ENSG00000146147, ENSG00000226803, RRAGD, CALHM4, PKIB, ENSG00000226149, EPB41L2, DNAAF5, PRKAR1B, DAGLB, CREB5, DPY19L1, ENSG00000290107, AC004870.4, GNAI1, SEMA3C, RPL7P30, CADPS2, TRBV30, ENSG00000289938, CASP2, ENSG00000231840,
AOC1, PRKAG2, HMBOX1, LEPROTL1, ENSG00000289334, MAK16, AC087664.1, ENSG00000253879, UBE2W, ENSG00000258677, ENSG00000288756, LOC124906712, TMEM67, VIRMA, VIRMA-DT, AC025508.1, PKHD1L1, ENSG00000253438, ENSG00000289906, KDM4C, RNU7-124P, RFK, CTNNAL1, CCDC183, TUBB4B,
APEX2, CHM, MBNL3, VPS13D, ARHGEF10L, VWA5B1, CDC42, MACF1, GUCA2A, NASP, ENSG00000289407, RAD54L, TUT4, LOC101926907, AL592431.1, RNU6-1177P, ROR1-AS1, PDE4B, DNAJB4, AC103591.3, LOC101927434, ENSG00000242598, LINC01140, PEX11B, GNRHR2,
MCL1, LOC107985203, POGZ, S100A10, AL450992.1, SHC1, CKS1B, PMF1, PMF1-BGLAP, DUSP12, UHMK1, GORAB, GORAB-AS1, METTL13, C1orf105, DHX9, ENSG00000287808, RGL1, RN7SKP126, B3GALT2, CAMSAP2, ADORA1, ENSG00000234775, BTG2, AL606753.2,
ENSG00000225712, HHAT, LOC101927143, LBR, ABCB10, TTC13, ARV1, ENSG00000229291, ENSG00000289628, EXO1, ENSG00000288723, DRC8, AKR1C8, ENSG00000282996, NCOA4, ENSG00000285958, ADO, KAT6B, SH2D4B, LIPA, PAX2, RNU2-59P, FGF8, HPS6, NOLC1,
EIF3A, ENSG00000271343, AC025947.1, DHX32, TSSC2, ENSG00000236248, TRIM22, AC124276.1, AC013762.1, NUCB2, ELP4, IMMP1L, PAX6, ENSG00000281880, TSPAN18, MYBPC3, RN7SKP192, MYRF, INTS5, LBHD1, UQCC3, ENSG00000271100, AP000944.1, AP001107.3, ENSG00000260877,
AP003498.1, UVRAG, ENSG00000255507, AP002802.1, AMOTL1, BIRC3, ENSG00000288070, AP000936.1, TRPC6P5, ENSG00000289936, ENSG00000284522, AICDA, ENSG00000255958, ART4, MGST1, PLEKHA5, RECQL, GOLT1B, PPIAP44, DDX11, DDX11-AS1, FGD4, RNA5SP360, ENSG00000240759, SLC38A2,
HDAC7, NEMP1, LRIG3, SAXO6, AC020656.2, TSPAN8, OSBPL8, ENSG00000257526, ANO4, TCP11L2, CORO1C, TBX5, AC026765.2, MED13L, MIR4472-2, AC125603.4, ENSG00000256742, HPD, PSMD9, ENSG00000256950, AC069503.4, LINC00426, HSPH1, EXOSC8, RN7SKP2,
MOB1AP1, ENSG00000289887, ENSG00000236053, TRAJ41, TRAJ21, TRAJ20, LRP10, DTD2, LOC112268136, GNG2, L3HYPDH, PPP2R5E, AKAP5, RGS6, ENSG00000133961, ENSG00000258653, LINC02288, VIPAS39, LOC100421611, SNORD114-23, SNORD114-22, ENSG00000259088, AC021979.2, ENSG00000291258, ENSG00000259300,
GJD2-DT, ENSG00000261635, ENSG00000259307, VPS18, OIP5-AS1, TYRO3, CCNDBP1, AC068724.1, LOC124903478, AC009558.1, GALK2, AC073964.1, AC020891.2, LINC03065, RNF111, ENSG00000259238, HERC1, UACA, MIR184, AC103876.1, ENSG00000254779, LOC105370947, LINC00924, ROGDI, MRTFB,
ENSG00000260430, LCMT1-AS2, SH2B1, AC133550.3, LINC02168, LINC01572, AC009120.4, RFWD3, TMEM231, AC025287.2, AC027279.2, WDR81, RN7SL774P, CLDN7, ENSG00000262302, TP53, MYH10, AC015908.2, TEKT3, AC005697.3, ENSG00000265168, CRLF3, CCT6B, ZNF830, LOC105371749,
RPL23, ENSG00000265799, RN7SL819P, PRR11, SKA2, AC005828.4, MFSD11, SNHG20, SCARNA16, MIR6516, LINC01895, RBBP8, AC090912.1, MIR4741, RNF125, ENSG00000263917, SETBP1, AC090409.1, ZNF555, MPND, TNFSF9, MIR6791, ICAM4-AS1, ECSIT, DHPS,
ENSG00000285589, GCDH, AP1M1, AC020911.3, BABAM1, ENSG00000269307, MRPL34, ZNF181, AC020910.5, LINC02965, ZNF875, AC104534.1, PSMC4, CCDC97, LOC105372401, PRR19, ENSG00000289950, ZNF616, OSCAR, DNAAF3-AS1, ZSCAN22, LOC105372480, ZNF584, ENSG00000232098, ID2-AS1,
ENSG00000290023, ENSG00000242136, ENSG00000270488, GREB1, AC130710.1, ENSG00000223734, EFR3B, AC074011.1, ENSG00000230046, EIF2AK2, VDAC1P13, ACYP2, XPO1, MDH1, WDPCP, TSGA10, LIPT1, ENSG00000273155, PDCL3, IL1R1, IL33R, LIMS1, RANBP2, RGPD8, EN1,
AC140481.2, CCNT2, ENSG00000224043, ZEB2, GPD2, BAZ2B, LINC02478, GALNT3, AC104088.3, GPR155, NFE2L2, LOC124906145, TTN, ZC3H15, LOC729254, SPATS2L, MPP4, PIKFYVE, AC006994.2, AC072062.1, ATIC, LINC00607, MIR3131, ARMC9, HJURP,
AL034548.1, FERMT1, TASP1, DSTN, KAT14, RBL1, AL136172.1, R3HDML-AS1, PIGT, AL391097.3, PFDN4, RCAN1, NDUFV3, GP1BB, ZNRF3, GGA1, SNORD43, TNRC6B, PACSIN2, SMC1B, RIBC2, OGG1, NR2C2, FGD5-AS1, RBMS3,
SS18L2, SEC22C, ENSG00000289558, ALAS1, SELENOK, ENSG00000289063, HESX1, SLMAP, AC134508.2, PPP4R2, NFKBIZ, DZIP3, PHLDB2, LOC124909412, ENSG00000286584, SEMA5B, ACP3, CLDN18, PLOD2, KCNAB1, AC091607.2, SEC62, FHL1P1, AC007953.1, ACTL6A,
LOC124906348, PEX5L, PEX5L-AS2, AC092953.2, LOC107986163, ENSG00000226859, EEF1A1P23, FBXO45, WDR53, ADD1, PSAPL1, SOD3, RBM47, SCFD2, RNU6-410P, CRACD, ENAM-AS1, ENSG00000233860, ANXA3, MAPK10, SCPPPQ1, SMARCAD1, SMARCAD1-DT, GIMD1, CYP2U1-AS1,
PITX2, BBS7, BBS7-DT, PLK4, ENSG00000280059, MGST2, EDNRA, NR3C2, ENSG00000251244, TDO2, ENSG00000280140, GASK1B, LOC124900922, AC021134.1, PALLD, ENSG00000249623, RNY4P17, ENSG00000289179, LINC02363, SLC25A4, LINC02982, ENSG00000287486, FBXL7, LOC646012, ENSG00000249226,
ENSG00000248539, TTC33, IL6ST, IL6ST-DT, IPO11, SREK1, AC025442.1, LINC01332, HMGCR, AC008897.2, IQGAP2, RGMB-AS1, LINCADL, SEMA6A, SEMA6A-AS2, MARCHF3, ENSG00000221562, SIL1, IK, NDUFA2, MIR3655, ARAP3, ENSG00000289478, SH3RF2, DCTN4,
NUDCD2, ENSG00000253978, SPDL1, GABRP, ENSG00000250256, CPLX2, ENSG00000279821, AL355336.1, OR2U1P, RNF5, BRD2, MAPK14, RNU6-411P, SNORD50B, MAP3K7, FYN, AL121970.1, PERP, PHACTR2, SYNE1-AS1, WTAP, MAS1, AC093627.7, IQCE, RADIL,
TMEM106B, ENSG00000224322, CPVL, FLJ20712, NCAPD2P1, CLDN4, GTF2I, HSPB1, GRM3, ELAPOR2, CYP3A5, CYP3A43, ENSG00000243193, DUS4L, COG5, DUS4L-BCAP29, SAMTOR, HRAT17, ENSG00000224897, ENSG00000274500, ENSG00000278055, CALD1, ANGPT2, KCTD9, CDCA2,
ELP3, AC108449.2, DCTN6, DCTN6-DT, AC124067.2, LINC01605, POMK, ENSG00000275103, FLJ46284, TRPS1, FER1L6-AS1, TRIB1, PVT1, MIR1207, SLC45A4, RIGI, MYORG, ENSG00000244213, ZBTB5, ENTREP1, AL354897.1, ENSG00000288968, LOC105376174, PALM2AKAP2, STOM,
LOC102723324, ENSG00000289933, ABL1, TPRN, GPM6B, LOC124905268, PDHA1, RPS6KA3, PRDX4, TAB3, ENSG00000236751, ENSG00000288759, HEPH, IGBP1, DLG3, LINC02243, EIF1AY, TTTY10, GNB1, PARK7, AL357140.4, NPPA, ENSG00000275915, ENSG00000285752, RHCE,
MACO1, ENSG00000289452, ENSG00000284543, RBBP4, TSLIG1, ENSG00000290111, ERMAP, HYI, HYI-AS1, LOC107984948, ENSG00000233664, ENSG00000260971, NFIA, LEPROT, RNU4ATAC4P, RNU7-80P, TNNI3K, LHX8, AC099786.1, NEXN-AS1, RNA5SP22, DIPK1A, ABCA4, SLC44A3-AS1, RWDD3-DT,
LINC01776, AGL, DBT, CDC14A, DDX20, LOC101928718, NRAS, RNVU1-23, RNU1-155P, ENSG00000206828, LINC00869, PRR9, ILF2, HAX1, EFNA3, PEA15-AS1, AL592295.4, AL592295.5, ENSG00000228289, TMCO1, AL358115.1, ENSG00000227177, SLC9C2, GAS5, RNA5SP71,
ARPC5, ASPM, AC104461.1, LOC124900414, LAD1, AC119427.1, AL592114.3, TMCC2, LEMD1-AS1, LEMD1, LINC02869, NVL, PARP1, AL670729.2, RN7SKP276, TRIM67, ENSG00000228044, LINC01132, RNU6-999P, SMYD3, PFKP-DT, ENSG00000287023, TASOR2, ENSG00000240180, FBH1,
CELF2, ENSG00000289920, FAM107B, ARHGAP21, RN7SL398P, CSGALNACT2, CSGALNACT2-DT, ENSG00000285712, HNRNPF, ZFAND4, AC022537.1, TFAM, ARID5B, LRRTM3, ENSG00000289325, LRRC20, RNU6-883P, AC010163.1, TSPAN14, IFIT1, IDE, OPALIN, RNA5SP324, GOT1-DT, OLMALINC,
ENSG00000289301, RPS15AP29, SMC3, AL139120.1, RNU6-1090P, GRK5-AS1, BAG3, DMBT1, PSTK, VENTX, AC113331.1, TRIM6, ADM, AMPD3, FAR1, ENSG00000254453, AC090692.2, CRY2, MIR4487, CTNND1, GLYATL1, AP003064.2, POLR2G, PLAAT5, BAD,
GPR137, SYVN1, SLC25A45, FADD, ATG16L2, ENSG00000285693, P2RY6, RSF1, NAALAD2, ENSG00000245552, ENSG00000255039, SLN, CRYAB, PAFAH1B2, ENSG00000254678, UBE4A, DPAGT1, ENSG00000289124, POU2F3, SC5D, MIR100HG, ENSG00000257271, ZNF123P, ITFG2, ITFG2-AS1,
ENSG00000258325, PLEKHG6, TNFRSF1A, ENO2, C12orf57, RNU7-1, ARHGDIB, DERA, SSPN-AS1, AC022509.4, LINC02387, ENSG00000257237, PPHLN1, ZCRB1, PRICKLE1, AC008083.3, ACVR1B, PRR13, ENSG00000257379, HOXC6, MYL6, MYL6B-AS1, OS9, TSFM, SLC16A7,
LINC02420, LINC02408, CPSF6, MYRFL, KRR1, AC079030.1, PPP1R12A, ENSG00000258173, BTG1, ENSG00000245904, PAFAH1B2P2, TMPO, TMPO-AS1, AC084364.3, HSP90B1, TTC41P, SART3, TCHP, AC084876.1, PPP1CC, BRAP, ACAD10, RASAL1, TBX3, FBXW8,
HSPB8-AS1, COQ5, KMT5A, AC079949.2, EP400P1, USP12, ENSG00000230641, HMGB1, STARD13, ENSG00000288767, ALG5, TRPC4, ENSG00000287477, ELF1, KBTBD6, KBTBD6-DT, CAB39L, SETDB2, RNASEH2B, WDFY2, SUGT1, PCDH17, LINC01074, PIBF1, ENSG00000225579,
LOC105370315, ENSG00000233549, ENSG00000229723, CCNB1IP1, RNASE7, TOX4, RAB2B, TRAJ50, TRAJ51, SEPTIN7P1, LOC100533628, DOCK11P1, ENSG00000214900, KTN1, DACT1, DHRS7, SYT16, SPTB, ENSG00000288779, ENSG00000287913, ACTN1-DT, FLVCR2, FLRT2, FLRT2-AS1, FOXN3-AS2,
ENSG00000287111, AL928654.2, MAPKBP1, MFAP1, GOLM2, ENSG00000289277, AC068726.1, AC025271.4, ADAM10, BNIP2, ANXA2, VPS13C, ENSG00000259251, THSD4, PKM, HEXA, HEXA-AS1, ENSG00000260729, PPCDC, AC090260.1, SEMA4B, NR2F2-AS1, LRRC28, JPT2, ECI1,
LOC101929566, NAA60, ZNF597, SEPTIN12, SMIM22, ENSG00000285952, ABAT, RMI2, LOC105371083, ENSG00000280265, ENSG00000279554, RNY1P10, SPNS1, ENSG00000261067, ENSG00000291188, LOC112694756, ZNF771, ZNF629, LINC02128, DOK4, CBFB, WWP2, CHST4, ENSG00000263311, CMIP,
ENSG00000260795, ENSG00000289423, DRC4, RILP, DLG4, DVL2, CYB5D1, NAA38, ENSG00000280046, RNU11-2P, ENSG00000230647, PEMT, AC020558.1, FAM222B, MYO18A, GOSR1, RHOT1, LNCMB1, SNORA21, KRTAP3-1, NKIRAS2, DNAJC7, ATP6V0A1, NBR1, ENSG00000279602,
CDC27, MYL4, EFCAB13, ENSG00000263293, ZNF652, ZNF652-AS1, AC005972.3, AC005828.3, DDX5, SMIM5, ERLN, FOXK2, DLGAP1-AS6, ARHGAP28, SEH1L, ENSG00000188985, CDH2-AS1, RNF138, ENSG00000265008, AC055840.1, ME2, AC091576.1, AC103808.2, LOC105372209, BSG,
ENSG00000267751, TMEM259, RNU6-2, ARHGAP45, TLE2, GNA15-DT, CREB3L3, TIPE1, PRR36, CERS4, ZNF561-AS1, SLC44A2, DCAF15, DDX39A, ENSG00000279977, GDF15, SUGP2, ARMC6, BNIP3P8, LINC02841, DMKN, ZNF529, ZNF529-AS1, SIRT2, NFKBIB,
FBL, CEACAM21, AC243960.1, PAFAH1B3, ZNF112, OPA3, CCDC61, PPP5D1P, DACT3, DACT3-AS1, FTL, AC026803.2, RPS11, ENSG00000268015, AC022150.2, PPP6R1, ZNF628, ENSG00000269859, AC006116.6, AC082651.4, AC012456.2, MIR3681HG, ENSG00000290030, NBAS, LAPTM4A,
HADHA, HADHB, AC013472.2, LOC105374378, LINC03063, LINC01819, ENSG00000228481, PRKCE, VN1R18P, FSHR, PSME4, RTN4, CFAP36, UGP2, VPS54, AC012368.1, LOC105369167, MEIS1, AC017083.1, SNRPG, AUP1, HTRA2, TCF7L1-IT1, EIF2AK3, UNC50,
COA5, ENSG00000234177, NPHP1, TMEM87B, LINC01191, ENSG00000224410, ZEB2-AS1, NR4A2, CSRNP3, KLHL41, AC079305.1, RBM45, PDE1A, AC093639.2, STAT1, SEPHS1P6, ENSG00000225216, ENSG00000289002, TTLL4, AC093843.1, GPR55, HTR2B, PTMA, ING5, RSPO4,
ENSG00000256566, AL121781.1, CDS2, PCNA, ENSG00000233578, ENSG00000279322, PROCR, SNORA60, SNORA71E, OSER1-DT, PLTP, RPL35AP, LOC105372686, APCDD1L-DT, ENSG00000226580, RN7SL163P, BACH1-IT1, AP000248.1, ENSG00000237945, ENSG00000234703, PDXK, ENSG00000289546, P2RX6, ENSG00000284130, LOC124900476,
MYO18B, CRYBB1, CHEK2, GAS2L1, OSBP2, ENSG00000288777, GHRL, ENSG00000288969, MKRN2OS, RAF1, COLQ, ENSG00000231304, RBMS3-AS3, CMTM6, GLB1, TMPPE, LINC01811, ENSG00000291315, NBEAL2, MRPL57P3, CSPG5, DAG1, IFRD2, ACTR8, CACNA2D3,
APPL1, MIR1284, LINC00973, LNP1, CBLB, ENSG00000288848, ENSG00000239828, ABHD10, GTPBP8, AC074044.1, TIGIT, IGSF11, GSK3B-DT, NDUFB4, ENSG00000288868, ENSG00000250174, UBA5, ANAPC13, CEP63, ENSG00000288700, PPP2R3A, MRPS22, SLC9A9, ENSG00000289451, AC093001.2,
SSR3, ENSG00000289409, RSRC1, IFT80, SMC4, ENSG00000206120, RPL21P43, ENSG00000289233, RNU6-547P, CCDC50, UTS2B, OPA1, UBXN7, UBXN7-AS1, DRC9, RPL35A, GRPEL1, BOD1L1, MIR5091, ADGRA3, PPARGC1A, PI4K2B, SEPSECS, ENSG00000281501, LOC100533708,
PDS5A, RPL37P14, GABRA2, NIPAL1, CNGA1, FRYL, CHIC2, ENSG00000287534, CLOCK, HOPX, AC105390.1, AC107072.1, CCNG2, MRPL1, LINC00575, ARHGAP24, ENSG00000248161, SGMS2, ZGRF1, LARP7, SPRY1, LOC124900775, LINC02516, FAT4, ENSG00000250341,
ELMOD2, ENSG00000279845, LRBA, ARFIP1, TIGD4, MAP9, NEK1, SPCS3, ENSG00000289149, AC019193.2, CASP3, AC084871.1, ENSG00000248925, PDCD6, PDCD6-AHRR, MARCHF11-AS1, ENSG00000272086, SLC1A3, ENSG00000177738, ANKRD55-AS1, AK6, RAD17, TAF9, TNPO1, ENSG00000249085,
RNU6-658P, ALDH7A1P1, TBCA, MIR9-2, LUCAT1, ENSG00000250049, RNU1-140P, SLC25A46, RN7SKP57, NREP, AC113398.2, AC109464.2, LINC02240, LOC105379158, PRRC1, MIR4633, HINT1, LINC02863, ENSG00000288758, XTBD1, LINC01843, NPY6R, AC010251.1, ENSG00000253852, CNOT8,
RNF145, HMMR, LINC01366, ENSG00000288615, AC008429.3, LOC105374901, PHACTR1, TDP2, ACOT13, AL133268.4, CARMIL1, ENSG00000280107, ZSCAN23, SNRPC, RPL7L1, CRISP1, COL21A1, KIAA1586, BAG2, SDHAF4, SH3BGRL2, ENSG00000235357, TTK, AL590608.1, LIN28B,
PRDM1, LINC02532, MTRES1, FOXO3, ENSG00000287044, RNY3P11, SMPD2, PPIL6, TRAPPC3L, GJA1, TRDN-AS1, NKAIN2, NCOA7-AS1, AL355581.1, AL355881.1, LOC124901407, ENSG00000283265, ENSG00000229017, UTRN, LOC645967, RNU6-813P, RSPH3, TAGAP-AS1, SLC22A3, ENSG00000292246,
AGPAT4, RNU6-730P, EIF2AK1, MEOX2, ZNRF2, NT5C3A, ENSG00000287249, RPS17P13, STK17A, AC073115.1, GRB10, RNU2-29P, ZNF107, ENSG00000230295, PTPN12, RPL13AP17, MAGI2, AC000065.1, ZNF789, ZSCAN25, CYP3A137P, TRIM56, NAPEPLD, NAMPT, ENSG00000226965,
CAV1, ST7-OT4, ENSG00000275359, ENSG00000277583, AC058791.1, MKLN1-AS, LOC101928782, AKR1B15, CREB3L2-AS1, MKRN1, TAS2R4, AGAP3, AF287957.1, AC087269.3, LOC101929269, DEFB136, DLC1, SLC7A2, CCDC25, INTS9, AC044849.1, MBOAT4, RBPMS, NRG1, RAB11FIP1
